Organism: Mus musculus (genes given as human orthologs)
Source: Harmonizome dataset MPO Gene-Phenotype Associations
Set type: phenotype
Association: gene-phenotype associations from phenotyping studies of knockout mice
Measurement: association by various assays depending on phenotype

Genes (27):
ASXL1, BACH2, CBFB, CXCR2, DCC, FBXO4, FLT3, HMGA1, HPRT1, ID1, IKZF1, ITGB2, KMT2A, LCN2, LYN, NFKB1, NPM1, PPM1D, PRKDC, PTPN11, RELB, SCMH1, SH2B3, SLC29A3, TET2,
TINF2, TNFAIP3

Gene set: myeloid hyperplasia
greater than normal number of nucleated cells of the myeloid lineage (a monocyte, granulocyte, or mast cell), found in blood or other tissue (Mammalian Phenotype Ontology, MP_0010373)
Link: http://www.informatics.jax.org/searches/Phat.cgi?id=MP:0010373
